Cytotoxic CD8+ T cell, Uterus, Uterine sarcomas
Homo sapiens, CellMarker 2.0

Cell Ontology: CL:0000794
Papers: FOXP3+ T cells in uterine sarcomas are associated with favorable prognosis, low extracellular matrix expression and reduced YAP activation. NPJ precision oncology 2021 (PMID 34799669)
Tissue: Uterus
Condition: Uterine sarcomas

Marker genes (1):
- CD8A (CD8 subunit alpha): reported as CD8; experiment (PMID 34799669)
